Z4.aapap
Caenorhabditis elegans, Alliance of Genome Resources curated wild-type expression

post-embryonic cell of pedigree Z4.aapap

Identifier: WBbt:0007738
Parent terms: is a post-embryonic cell

Genes expressed here (1):
- lin-12 (lin-12/Notch intracellular domain): (Nematoda Life Stage, in situ reporter) PMID:8647389
